Relations of Homo sapiens CMC4 in curated interaction databases, through Pathway Commons

CMC4 interacts with AIFM1 (IntAct/BioGRID) [PMID 29568061, 34079125]; EWSR1 (IntAct) [PMID 16189514]; GFER (BioGRID) [PMID 33961781]; SCO1 (IntAct/BioGRID) [PMID 29568061]; SFXN1 (IntAct/BioGRID) [PMID 29568061, 34079125]; ZRANB1 (BioGRID) [PMID 35944360].